Therapeutic Target Database, literature-reported target

Drugs by highest clinical status
Investigative: sphingosylphosphorylcholine (agonist)

Function: Promotes neurite outgrowth and blocks myelin inhibition in neurons (By similarity). Receptor with constitutive G(s) signaling activity that stimulates cyclic AMP production.
Synonyms: G-protein coupled receptor 12
Gene: GPR12
Target: G-protein coupled receptor 12 (GPR12)
